SSX1 (Homo sapiens): relations recorded in curated interaction databases

SSX1 interacts with ACO1 (BioGRID) [PMID 33961781]; CDCA7L (IntAct/BioGRID) [PMID 32296183]; CFL1 (IntAct/BioGRID) [PMID 30021884]; CPSF7 (BioGRID) [PMID 33961781]; CRIP2 (BioGRID) [PMID 33961781]; FUBP3 (IntAct/BioGRID) [PMID 20211142]; KDM2B (BioGRID) [PMID 29502955]; LHX4 (BioGRID) [PMID 17667940]; MAGEC2 (IntAct/BioGRID) [PMID 25416956]; MTURN (IntAct/BioGRID) [PMID 32296183]; NCALD (BioGRID) [PMID 33961781]; SMARCB1 (HPRD) [PMID 11734557]; SS18 (HPRD) [PMID 11734557].